Gene list: Memory Disorders
Species: Homo sapiens
Database: Enrichr library DisGeNET
Set type: genes associated with a disease
Resource: https://www.disgenet.org

Genes (43):
- ACHE (acetylcholinesterase (Yt blood group))
- AKAP5 (A-kinase anchoring protein 5)
- APOE (apolipoprotein E)
- APP (amyloid beta precursor protein)
- AVP (arginine vasopressin)
- BCL2 (BCL2 apoptosis regulator)
- CHRM1 (cholinergic receptor muscarinic 1)
- CHRNA7 (cholinergic receptor nicotinic alpha 7 subunit)
- COMT (catechol-O-methyltransferase)
- DRD2 (dopamine receptor D2)
- GABRA5 (gamma-aminobutyric acid type A receptor subunit alpha5)
- GIT1 (GIT ArfGAP 1)
- GRPR (gastrin releasing peptide receptor)
- HLA-DPB1 (major histocompatibility complex, class II, DP beta 1)
- HRH3 (histamine receptor H3)
- HTR1A (5-hydroxytryptamine receptor 1A)
- HTR4 (5-hydroxytryptamine receptor 4)
- HTR6 (5-hydroxytryptamine receptor 6)
- HTR7 (5-hydroxytryptamine receptor 7)
- IGF2 (insulin like growth factor 2)
- IL1B (interleukin 1 beta)
- INS (insulin)
- KL (klotho)
- LNPEP (leucyl and cystinyl aminopeptidase)
- MAGI2 (membrane associated guanylate kinase, WW and PDZ domain containing 2)
- MAPT (microtubule associated protein tau)
- MDK (midkine)
- MIF (macrophage migration inhibitory factor)
- NPY (neuropeptide Y)
- NQO2 (N-ribosyldihydronicotinamide:quinone dehydrogenase 2)
- PNOC (prepronociceptin)
- PRKN (parkin RBR E3 ubiquitin protein ligase)
- PSEN1 (presenilin 1)
- REL (REL proto-oncogene, NF-kB subunit)
- SIGMAR1 (sigma receptor chaperone 1)
- SLC17A6 (solute carrier family 17 member 6)
- SLC17A7 (solute carrier family 17 member 7)
- SLC6A3 (solute carrier family 6 member 3)
- SLC6A4 (solute carrier family 6 member 4)
- SPHK2 (sphingosine kinase 2)
- STAT3 (signal transducer and activator of transcription 3)
- SYP (synaptophysin)
- VEGFA (vascular endothelial growth factor A)
